Organism: Danio rerio
Source: FishEnrichr library GO Biological Process 2018
Set type: genes annotated to a Gene Ontology biological process

Genes (53):
musk met pimr108 lats2 naa38 bcl2l16 hgfa pimr82 bcl2l10 psenen hm13 pimr119 tp53 si:dkey-248f6 pimr123 epha4b pimr113 kctd13 tie1 pimr80 naa35 pimr81 gdf6a pimr105 pimr112
pimr110 pimr106 lats1 pimr115 pimr128 bmp8a epha4l wt1b bmf2 chuk pimr88 pimr117 pimr109 epha4a pimr127 LOC100332902 pimr129 pimr118 gdf6b pimr124 pimr120 LOC795526 prnprs3 pimr83 ptk2aa
brd2a bmf1 pimr85

Gene list: casp9
